GO term: TFIIB-class transcription factor binding
Species: Mus musculus
Database: Gene Ontology annotations
Description: Binding to a general RNA polymerase II transcription factor of the TFIIB class, one of the factors involved in formation of the preinitiation complex (PIC) by RNA polymerase II.
Identifier: GO:0001093
Parent terms: is a RNA polymerase II general transcription initiation factor binding
Aspect: molecular function
Evidence codes: IDA direct assay; IEA electronic annotation; IPI physical interaction; ISO sequence orthology

Genes annotated directly (6):
- Tbp (TATA box binding protein): enables, IEA; ISO
- Tcf4 (transcription factor 4): enables, IDA PMID:8978694
- Esr1 (estrogen receptor 1 (alpha)): enables, IEA; ISO
- Foxf2 (forkhead box F2): enables, IEA; ISO
- Nolc1 (nucleolar and coiled-body phosphoprotein 1): enables, ISO
- Crebbp (CREB binding protein): enables, IPI with Gtf2b (has input Gtf2b) PMID:7913207
